hypertension, pregnancy induced
Homo sapiens, Harmonizome dataset GAD Gene-Disease Associations

Set type: disease
Association: gene-disease associations curated from genetic association studies
Measurement: genetic association by data aggregation from genome-wide association and other genetic association studies

Genes (10):
- ACE (angiotensin I converting enzyme)
- ACSM3 (acyl-CoA synthetase medium chain family member 3)
- AGT (angiotensinogen)
- AGTR1 (angiotensin II receptor type 1)
- CYP11B2 (cytochrome P450 family 11 subfamily B member 2)
- F2 (coagulation factor II, thrombin)
- F5 (coagulation factor V)
- MTHFR (methylenetetrahydrofolate reductase)
- NR3C2 (nuclear receptor subfamily 3 group C member 2)
- SERPINE1 (serpin family E member 1)
